Relations of Homo sapiens HAPLN1 in MSigDB transcription factor motif sets, through Pathway Commons

HAPLN1 has its expression controlled by AR; ATF3; CUX1; DBP; E4F1; ETS2; FOXA1; FOXN1; FOXO4; IRF1; IRF8; LEF1; MAZ; MEF2A; NR3C1; PAX4; PDX1; PITX2; RUNX2; SPI1; TBP; TCF4; TEAD1; TLX2; VSX1.